estrogen 16-alpha-hydroxylase activity
Sus scrofa, Gene Ontology annotations

Catalysis of the reaction: estrogen + reduced [NADPH--hemoprotein reductase] + O2 = 16-alpha-hydroxyestrogen + oxidized [NADPH--hemoprotein reductase] + H2O.

Identifier: GO:0101020
Synonyms: oestrogen 16-alpha-hydroxylase activity
Parent terms: is a steroid hydroxylase activity; is a oxidoreductase activity, acting on paired donors, with incorporation or reduction of molecular oxygen, reduced flavin or flavoprotein as one donor, and incorporation of one atom of oxygen
Aspect: molecular function
Evidence codes: IEA electronic annotation

Genes annotated directly (2):
- CYP1A2 (cytochrome P450 family 1 subfamily A member 2): enables, IEA
- CYP1B1 (cytochrome P450 family 1 subfamily B member 1): enables, IEA
